Organism: Mus musculus
Source: miEAA, miRTarBase mature

microRNAs (2):
mmu-miR-26a-5p, mmu-miR-30e-5p

microRNA set: Sgtb
